Organism: Mus musculus
Source: Alliance of Genome Resources disease annotations
Further genes annotated only to more specific terms: 323
Evidence codes: IEA electronic annotation

Associated genes (43):
- Notch2 (notch 2): implicated via orthology, IEA based on N (Dme)
- Numb (NUMB endocytic adaptor protein): implicated via orthology, IEA based on numb (Dme)
- Vps26a (VPS26 retromer complex component A): implicated via orthology, IEA based on Vps26 (Dme)
- Tert (telomerase reverse transcriptase): implicated via orthology, IEA based on TERT (Hsa)
- Cdk5 (cyclin dependent kinase 5): implicated via orthology, IEA based on CDK5 (Hsa)
- Prox1 (prospero homeobox 1): implicated via orthology, IEA based on pros (Dme)
- Lats1 (large tumor suppressor): implicated via orthology, IEA based on wts (Dme)
- Aurkb (aurora kinase B): implicated via orthology, IEA based on aurA (Dme)
- Pcdh1 (protocadherin 1): marker via orthology, IEA based on PCDH1 (Hsa)
- Llgl1 (LLGL1 scribble cell polarity complex component): implicated via orthology, IEA based on l(2)gl (Dme)
- Aurkc (aurora kinase C): implicated via orthology, IEA based on aurA (Dme)
- Nr2e1 (nuclear receptor subfamily 2, group E, member 1): implicated via orthology, IEA based on tll (Dme)
- Dlg4 (discs large MAGUK scaffold protein 4): implicated via orthology, IEA based on dlg1 (Dme)
- Hes1 (hes family bHLH transcription factor 1): implicated via orthology, IEA based on dpn (Dme)
- Nras (Nras proto-oncogene, GTPase): implicated via orthology, IEA based on Ras85D (Dme)
- Hnrnpl (heterogeneous nuclear ribonucleoprotein L): marker via orthology, IEA based on HNRNPL (Hsa)
- Dlg3 (discs large MAGUK scaffold protein 3): implicated via orthology, IEA based on dlg1 (Dme)
- Myc (Myc proto-oncogene, bHLH transcription factor): implicated via orthology, IEA based on Myc (Dme)
- Vps35 (VPS35 retromer complex component): implicated via orthology, IEA based on Vps35 (Dme)
- Numbl (numb-like): implicated via orthology, IEA based on numb (Dme)
- Gpsm2 (G-protein signalling modulator 2 (AGS3-like, C. elegans)): implicated via orthology, IEA based on pins (Dme)
- Dlg1 (discs large MAGUK scaffold protein 1): implicated via orthology, IEA based on dlg1 (Dme)
- Gpsm1 (G-protein signalling modulator 1 (AGS3-like, C. elegans)): implicated via orthology, IEA based on pins (Dme)
- Notch3 (notch 3): implicated via orthology, IEA based on N (Dme)
- Vps26b (VPS26 retromer complex component B): implicated via orthology, IEA based on Vps26 (Dme)
- L3mbtl3 (L3MBTL3 histone methyl-lysine binding protein): implicated via orthology, IEA based on l(3)mbt (Dme)
- Kras (Kras proto-oncogene, GTPase): implicated via orthology, IEA based on Ras85D (Dme)
- Llgl2 (LLGL2 scribble cell polarity complex component): implicated via orthology, IEA based on l(2)gl (Dme)
- Lats2 (large tumor suppressor 2): implicated via orthology, IEA based on wts (Dme)
- L3mbtl1 (L3MBTL1 histone methyl-lysine binding protein): implicated via orthology, IEA based on l(3)mbt (Dme)
- Mycn (Mycn proto-oncogene, bHLH transcription factor): implicated via orthology, IEA based on Myc (Dme)
- Notch1 (notch 1): implicated via orthology, IEA based on N (Dme)
- Mycs (myc-like oncogene, s-myc protein): implicated via orthology, IEA based on Myc (Dme)
- Hras (Hras proto-oncogene, GTPase): implicated via orthology, IEA based on Ras85D (Dme)
- L3mbtl4 (L3MBTL4 histone methyl-lysine binding protein): implicated via orthology, IEA based on l(3)mbt (Dme)
- Scrib (scribbled planar cell polarity): implicated via orthology, IEA based on scrib (Dme)
- Top2a (topoisomerase (DNA) II alpha): marker via orthology, IEA based on TOP2A (Hsa)
- Prox2 (prospero homeobox 2): implicated via orthology, IEA based on pros (Dme)
- Dlg2 (discs large MAGUK scaffold protein 2): implicated via orthology, IEA based on dlg1 (Dme)
- Insm2 (insulinoma-associated 2): implicated via orthology, IEA based on nerfin-1 (Dme)
- Rad21 (RAD21 cohesin complex component): implicated via orthology, IEA based on rad21a (Dre)
- Aurka (aurora kinase A): implicated via orthology, IEA based on aurA (Dme)
- Insm1 (insulinoma-associated 1): implicated via orthology, IEA based on nerfin-1 (Dme)

Disease: brain cancer
A central nervous system cancer that is characterized by the growth of abnormal cells in the tissues of the brain.
Identifier: DOID:1319
Synonyms: brain cancers; brain neoplasm, adult; cancer of brain; malignant brain tumour; malignant primary brain neoplasm; malignant primary brain tumor
Parent terms: is a central nervous system cancer; is a Brain Neoplasms
Child terms with annotated genes: brain glioma (28); supratentorial cancer (194); atypical teratoid rhabdoid tumor (2); high grade glioma (287); germinoma (38); infratentorial cancer (26)
